Organism: Mus musculus
Source: miEAA, GO Annotations indirect mature

microRNAs (5):
- mmu-miR-129-5p
- mmu-miR-15a-5p
- mmu-miR-17-5p
- mmu-miR-301b-3p
- mmu-miR-758-3p

microRNA set: acylglycerol catabolic process (GO:0046464)
